Organism: Xenopus tropicalis
Source: Gene Ontology annotations
Aspect: molecular function
Evidence codes: ISS sequence or structural similarity

Genes annotated directly (1):
- dnajc2 (DnaJ heat shock protein family (Hsp40) member C2): enables, ISS

GO term: ubiquitin-modified histone reader activity
A histone reader that recognizes a histone bearing a ubiquinated lysine residue.
Identifier: GO:0061649
Synonyms: ubiquitin modification-dependent histone binding
Parent terms: is a ubiquitin-modified protein reader activity; is a histone reader activity
